Organism: Drosophila melanogaster
Source: Gene Ontology annotations
Aspect: molecular function
Evidence codes: IBA biological aspect of ancestor; IEA electronic annotation; ISS sequence or structural similarity

Genes annotated directly (1):
- Hmgs: enables, IEA; ISS; IBA

GO term: hydroxymethylglutaryl-CoA synthase activity
Catalysis of the reaction: acetoacetyl-CoA + acetyl-CoA + H2O = (S)-3-hydroxy-3-methylglutaryl-CoA + CoA + H+.
Identifier: GO:0004421
Parent terms: is a acyltransferase activity, acyl groups converted into alkyl on transfer
